Organism: Homo sapiens
Source: Harmonizome dataset COMPARTMENTS Experimental Protein Localization Evidence Scores (part 2 of 2)
Set type: cellular component
Association: protein-cellular component associations by integrating evidence from experimental studies
Measurement: association by data aggregation

Genes, continued:
PTBP2, MYG1, PIK3R3, RBKS, NCAM1, TICAM1, CGN, SLC71A2, REEP4, CECR2, SREK1IP1, ARL6IP6, ARL6IP5, ARL6IP4, FER, SEC31A, UBOX5, PDGFA, SQLE, SPTLC2, SPTLC1, DGAT1, GATAD2B, NDUFAF4, SZT2,
CHAF1B, TIMM50, SYTL5, SYTL4, SYTL3, SYTL2, MTRR, IFT38, IL10RB, MSL3, DNAJB2, ECD, IPPK, CIB2, CIB1, CELSR2, LRRC39, MFN1, SVIL, FLCN, THEM6, PTPN6, PTPN4, C10orf90, AGBL5,
AGBL3, EVI5L, PSMA1, SLC7A6OS, GUCD1, ENKD1, AGPAT5, AGPAT4, AGPAT2, FOXO3, ANGEL1, OSTF1, UBR3, UBR1, UBR5, UBR4, CCNC, CCNH, CCNK, NCKAP5, NCKAP1, CDC25B, CDC25A, LRIG2, LRIG1,
A1CF, CLPTM1L, PIAS4, PIF1, SDHA, SMG7, SMG6, SMG8, GRWD1, SLC66A2, IFNE, GMIP, CAPZB, AHSA2P, TOMM5, GLMN, GSTO2, GSTO1, TTC33, TTC32, TTC31, SKIC3, TTC36, TTC38, GEMIN8,
GEMIN5, KRABD3, MLKL, KIF18A, KIF18B, EIF3J, EIF3L, EIF3M, EIF3A, EIF3B, NOL11, BARD1, UBTD1, TUBD1, SDSL, DBF4B, DNAJB9, DNAJB6, RNF141, RNF145, RNF146, NENF, SAE1, PPP1R3B, NTAN1,
INPP5B, INPP5J, MSANTD2, VPS37C, VPS37A, HOMEZ, CASK, ADAM23, ADAM22, CBR3, ANXA5, ANXA4, MEST, SASS6, CPT2, PYGB, PFAS, PMS1, PMS2, OSER1, SLC19A2, MED12L, NXF1, FAF1, PGM1,
PGM3, CDC20, LIN54, PPP1R12A, PPP1R12B, MAP3K21, TAS2R42, KCTD3, KCTD6, KCTD4, PXN, USPL1, UPF3A, UAP1L1, ZFYVE16, MMP16, MMP10, ZC2HC1A, MMACHC, TCN2, SCLT1, CPOX, ALG14, RIOK3, RIOK1,
PFN1, IL32, IL33, HMBOX1, COX14, ERAP1, RIGI, DDX59, DDX52, DDX50, DDX51, DDX55, GATB, EGLN1, DNAH6, DNAH5, GPR17, HSD17B10, FAAP100, C17orf75, GNB5, CKAP2L, CDCP1, GTF2A1, IL18BP,
RPE, CSTF3, BPTF, SOX30, CLNK, CDC14B, CDC14A, SS18L2, UCHL3, ZNF404, ZNF407, ZNF408, PRELID1, FAM171B, PPP6R2, PPP6R3, PPP6R1, FLNC, SETD1A, SETD1B, SIAE, LANCL2, LRMDA, HNRNPH3, DPH6,
DCAF13, DCAF10, DCAF16, PAPSS1, TRMT10C, SLC35E1, UROS, HMMR, RPRD2, KLHL20, KLHL23, PSMD9, POLI, GGH, CHRDL2, C2CD2L, CDC23, SGMS1, PRC1, LMCD1, ZNF641, GTPBP10, AFG2B, ZNF394, ZNF395,
ZNF397, POPDC3, SPIN4, SPIN3, IFT57, DDAH1, CRELD1, ARL4C, GLE1, JAM3, GALNT6, KIF17, NLRP2, PSEN2, WDR26, WDR25, KIF1B, ZFP30, PGGHG, CRYBG2, LOXL2, SPATC1L, LAS1L, SLC25A22, SLC25A26,
SLC25A24, SLC25A25, COPB1, COPB2, POGLUT3, ABHD18, CFAP299, HPF1, PSTPIP2, POFUT1, SNX17, SNX16, SNX15, SNX14, SNX11, SNX19, ICAM5, CTDSPL, SMTN, TMEM87B, ZNF619, MAP4K1, MAP4K3, MAP4K5, NRG2,
EIF4EBP2, NUMB, PSAT1, SLFN5, RBM15B, PXK, SPINT1, KHK, MSRB1, NXN, EPSTI1, OTX1, ZFC3H1, STAG2, STAG1, STN1, EEF1B2, BRAP, LCA5L, NELFB, IRX1, CLEC2D, IQSEC1, GPRASP2, APOA1,
XPO1, XPO6, XPOT, GIT1, GIT2, SPARC, DBNDD2, DBNDD1, NFRKB, BMERB1, OPHN1, SLIT2, LYPD6, QTRT2, TBL2, PDE8B, DBT, ASTE1, MED1, MED4, CCDC90B, TCF4, TCF3, PPP5C, MDN1,
AMPD3, AMPD2, UTP18, TET1, RUSF1, TEDC2, TMEM52B, PRDX6, PRDX5, PITX1, AXIN1, CSTB, CD38, ZFR, R3HDM1, ACADS, SEC16A, ACADL, SUCO, NFE2, ZC2HC1C, AMIGO3, FAM199X, ADAMTS10, PLCE1,
DEF8, GALT, GALE, ALDH1A3, CD22, EYA4, EYA3, EYA2, MAFK, IGFN1, CTIF, GPRC5B, RHOA, KMT5C, SMC4, OGFOD1, OGFOD3, ZNF480, ZNF484, ZNF487, TRAF1, TRAF2, TRAF3, TRAF5, TRAF6,
ESD, METTL16, METTL14, RIOK2, NPR2, TMEM184B, TMEM184C, POLR1B, POLR1C, POLR1D, POLE2, HOXB9, HOXB6, DYRK2, NR2F1, ELL3, ELL2, EIF2S1, EIF2S2, TMEM222, DCTPP1, DHRS7, DHRS4, DHRS1, NABP2,
DHRSX, TPO, SNAI1, OSBPL11, CFAP68, EN1, ENG, FBRS, FAM81A, SET, SUGP2, COL25A1, ELMOD3, FEM1B, METTL21A, PFKFB2, PPP4R1, TMED10, LTBR, MAP3K8, MAP3K9, MAP3K2, MAP3K3, MAP3K1, MAP3K7,
MAP3K4, SMCO4, SETD9, SETD2, SETD6, PSRC1, PRSS21, ABRACL, FLACC1, WAC, MAST2, WAS, GALK2, FARSB, FARSA, IL23A, TLN2, TLN1, STRN, NTMT1, SECISBP2, RNASEL, CCDC83, CCDC86, ZNF567,
ZNF566, FAM161B, STYXL1, TOP2B, TOP2A, FGF5, FGF3, FGF2, CMSS1, OLFML2A, SDC1, SDC2, SDC4, SGCG, SGCB, SNRNP70, XYLB, DGKZ, IDH3G, DGKH, DGKI, DGKD, DGKE, ZNF169, TXNDC15,
TXNDC16, ZNF160, IQCB1, LHX1, VEGFA, RHEB, EMC8, EMC3, COL2A1, ARID5A, AARS2, MEAK7, EXOC3, EXOC1, EXOC6, EXOC8, ANK2, CENPF, CENPE, SSH1, CENPV, CENPU, CENPT, MIF4GD, TRIB2,
TRIB3, DHX30, DHX34, DHX37, CABIN1, ZNF768, MYO9B, EZH1, EZH2, RAVER2, BOLA1, NDUFB5, NDUFB4, STAP1, ANKRD45, ANKRD44, MRRF, PHB1, KANSL3, KANSL1, SENP7, RBM39, MDFI, CARD19, ZNF30,
SHOC1, SH3GL1, ITPRIPL2, UPP2, CYBRD1, SPAG1, SLC2A10, POFUT4, GAD1, MTHFD2L, DNHD1, ARHGEF28, P4HTM, DSCAM, UBASH3B, SPRING1, C12orf43, NOPCHAP1, TDO2, IL18R1, CFAP58, CFAP54, CFAP53, MANF, CBL,
PRDM1, NPDC1, HIC1, RXRA, ABCA7, NBEAL1, HARBI1, EFNB2, ZC4H2, TSNAX, VLDLR, FTSJ3, FTSJ1, DERL1, DERL2, TIMM29, BRME1, FBN2, ZBTB26, MIR3124, GMPPA, RAD50, ILRUN, RNF38, INTS1,
MYL5, XTBD1, NCEH1, MPP1, MPP7, PALS1, MPP4, MYLK, PPRC1, FNDC3A, FNDC3B, CORO2A, CCDC138, STK33, STK36, PHF5A, DNAAF5, CLEC16A, PLXNA1, PBDC1, ASNS, MAP2K3, MAP2K2, MAP2K1, MAP2K6,
MAP2K5, BORA, CSNK2A1, KDM5A, DEMA1, IFT122, ETV3, ETV7, ETV6, IKZF5, WIZ, BRPF3, BRPF1, LUZP6, SPR, SPN, SP4, ATP2A1, FBXL17, FAM169A, SDK1, SDK2, THSD4, RETREG3, RETREG2,
RNF114, MTCL1, SPHK1, PRELID2, BEGAIN, XPA, ATG4C, ATG4A, HMG20A, DPYSL3, RSPH1, DENND4C, ITGB1BP2, RAC1, GARIN1B, GARIN1A, UXT, CLCN7, CLCN6, DNAJA2, DNAJA3, DNAJA1, DNAJA4, UTRN, CYREN,
MRPL23, MRPL22, RNF130, RAPH1, RNF138, GID4, TSHZ3, GID8, MYO1D, MYO1C, ANAPC13, BCR, CTPS2, CEP57, NEMF, LGALS3, NMB, TRNT1, MYO10, LPGAT1, ILKAP, TAX1BP1, ZFAND6, ZFAND5, ZFAND3,
ZFAND1, LGTN, SLC39A13, SLC39A10, SLC39A14, EIF1AD, SMAD4, EVI5, MICAL2, BMP6, MTURN, TERF2, RASSF8, RASSF1, RASSF3, RASSF4, CHD3, CHD2, CHD4, CAP1, TTC5, TTC4, TTC3, CAPS, CAPG,
MPG, PRDM10, QRSL1, CYRIB, RMI1, CORO6, REPIN1, KLHDC8B, IL6ST, SBF2, DBN1, LMBRD2, PSTK, PHPT1, NOVA1, CFAP263, PPP1R7, CAMSAP2, PPP1R2, ACAT2, TPCN2, CMTR2, SLC37A3, CDK19, SLC37A4,
CDK12, CDK17, CDK14, BFSP2, BFSP1, FAM216A, MMP24, B3GNT5, TSFM, DAAM2, YIF1A, MRPS34, TBC1D5, CNOT6L, FAXC, CSKMT, PTK6, PRKAA1, ITGB3BP, ATG16L2, DDX23, DDX20, ZNF155, RAB3IP, TRUB1,
TRUB2, PARD6B, MTNAP1, NCBP3, STOML2, STOML1, TIMM8A, NT5C, NT5E, INSYN1, CCDC32, TMEM200C, LBX2, GNAL, GET3, FST, METTL25B, PLEKHM3, GPRIN1, SLC44A2, MSI2, MSI1, ENGASE, C1D, COQ9,
C1R, COQ3, TPX2, WWC3, GPR107, SMDT1, RNF8, RNF7, RNF5, LRRC63, SIRAL2, SIRAL1, ACTR6, ACTR2, ARRDC1-AS1, RAPGEFL1, KHDRBS2, CBY2, WNT8A, HIPK3, HIPK1, LEMD2, LARP1, LARP6, LARP7,
CDKN1B, CDKN1A, TMEM123, SLC35B4, PELP1, ZC3H7A, S100A3, S100A2, LONRF3, LONRF1, SINHCAF, ANKRD11, ADAT1, TUSC2, URB2, SEC24C, SEC24B, COPZ1, RUVBL2, NUDCD2, NUDCD3, NUDCD1, GMNN, ZNF341, ZNF346,
NUDT13, NUDT17, NUDT18, NUDT19, STX8, IFI6, STX3, STX2, STX5, STX6, RPS3A, LGI2, DRG2, LRSAM1, PHYKPL, GNPTG, TBC1D22A, TMEM143, KIF2C, KIF2B, ENSA, BRCA1, KIF24, KIF23, KIF22,
TASOR, TASOR2, CCDC38, CCDC34, PDZK1, GTPBP3, TIPIN, PLK1, C8orf74, KLHL28, PCGF1, PCGF3, MAGED2, ATP8B2, ATP8B1, STC1, ZBTB38, ZBTB33, ZBTB37, SMC1A, TRIM41, NRDC, AURKAIP1, PFDN1, PFDN2,
PFDN5, MTHFS, DDOST, MCOLN1, RTN4R, MON2, HMGN5, HMGN2, EFTUD2, ERLIN1, NUDT16L1, ACT, CPSF7, MAD1L1, TTLL5, TTLL4, TTLL9, HYCC1, HYCC2, NOA1, CCNE1, GCC2, TBC1D8B, DAB2IP, PSME3IP1,
TRDN, MCC, FERMT1, ZNF354A, DNAJB11, SAXO6, MDM2, WDR90, SGO1, BMAL2, CD68, SHCBP1, C14orf39, NOC4L, PKN2, CSNK1D, ISCU, EHBP1L1, GLIS3, DCP1B, USP13, SMIM7, UQCC5, SMIM8, SREBF2,
SREBF1, OXCT1, ZNF320, MTA3, SLC28A3, GPR183, DIMT1, POLR3GL, PARP12, PARP10, PARP11, ZNF451, WSB1, MOGAT3, RPS6KA1, RPS6KA4, RPS6KA5, FTCD, GANAB, SPNS1, ACTL7A, HEXD, ERMARD, CA13, CA11,
RAB23, RAB25, RAB26, UBA7, PPP2R3A, NQO2, ARRDC2, KIAA0930, RABGAP1L, ELK3, ELK1, ELK4, CEP97, TRAF3IP2, C1orf21, TMEM214, COX10, TMEM218, UQCC6, ALCAM, FBXW9, FBXW4, FBXW7, YKT6, TJP2,
TJP1, RHPN2, TUB, TOR1A, TOR1B, CHCHD1, INIP, PNKP, PNKD, KAT5, KAT7, PNRC1, GAPDH, RPUSD1, ZFAT, ZNF613, ZNF614, SLC3A2, CAMK1D, TRMO, RDH14, C2orf80, ASPRV1, NALCN, ZSCAN25,
TDRD5, WDR55, WDR54, MBTPS2, EIF4G3, WDR59, MACIR, MFSD6, USP54, USP53, ZNF518B, TGFBRAP1, B3GALNT2, TACC2, JDP2, ZNF557, ZNF551, ADRM1, RPL26L1, RPL38, RPL36, RPL34, ATF5, ATF4, ATF3,
PLPP2, BUB1B, CTTNBP2, PPWD1, MDFIC, STK4, SNRNP25, ANKS6, SENP8, SENP6, SENP2, SENP1, BHLHE40, GFPT1, ECHDC3, SLC2A13, SARS1, HERPUD1, TRA2A, BRMS1L, DNTTIP1, TSC22D2, MYORG, CD2BP2, KATNA1,
ADAMTSL1, ADAMTSL4, HSBP1L1, CA9, KNSTRN, IRS1, AMD1, FGFR4, FGFR2, DCTD, THRSP, GCKR, UBE2H, UBE2K, NAA15, NAA10, UBE2F, UBE2Z, UBE2S, UBE2T, LIPT2, HDHD2, PDE3A, NDUFA8, BIRC3,
EIF6, ANKRD16, ANKRD17, ANKRD12, ANKRD10, MEA1, CRY2, SUSD1, HAUS7, HAUS2, TNFAIP6, TNFAIP3, DTX3L, SDCBP, LMBR1, ANKRD34C, CSE1L, MARCKSL1, UNC45A, UNC45B, VPS8, ARHGEF11, ARHGEF12, ARHGEF17, ARHGEF18,
GPLD1, SLC39A1, SCAF1, RBM7, RBM3, CAD, COA5, COA4, COA6, COA1, ARSF, ARSA, CA6, UFC1, CYLD, ACP7, ZNF184, ZNF181, ZNF180, ZNF189, MOAP1, ZNF236, ZNF235, TRAM2, TGFB1,
MTERF3, MTERF4, VAMP4, VAMP7, VAMP8, TGFBI, VRK1, VRK2, CRYL1, NR2C2, FAM184A, HSPH1, SLC23A3, GIMAP8, MYOM3, FBXO5, FBXO7, FBXO8, MYEF2, DNAJC1, CORO1C, WASF2, MIDN, HECTD2, HECTD4,
LZTFL1, RALGAPA2, KCNMB3, PNCK, NPRL3, NPRL2, SIRT2, SIRT1, SIRT7, SIRT5, KDM6A, NAGK, PGAP3, MFAP3, MFAP1, OFD1, HBS1L, GYPA, GYPC, SNAP25, SNAP23, LITAF, SNAP29, SFXN5, SFXN2,
SFXN1, CCT3, CCT4, CCT5, STAG3, SWI5, ASPA, CIITA, ASPN, ASPH, LDLRAP1, ATN1, LRRC2, TOB1, TNIP2, LBP, LBR, ACIN1, TSEN15, SNX3, SNX7, SNX5, ORAI3, FABP7, FABP4,
FABP5, FANCD2, NEU3, MED15, MED16, MED18, HMGA1, SLC30A5, SLC30A7, SLC30A6, EML1, CNN3, CHAC1, XKR9, EIF5B, SH3BGRL2, COPRS, FNDC7, OLFM2, DRAM2, RPL13A, BCL7C, BCL7B, APEX1, KMT2A,
CLEC11A, RPP38, RO60, TCHHL1, NNT, RPP30, FDPS, DENND5B, DENND5A, TNC, ARMC6, LRG1, PML, ARMC1, MRM1, MLST8, CEP152, CHGA, MSN, CEP20, SIGLEC8, NCBP1, NCBP2, PROCA1, NT5DC3,
CBLB, ZNF44, PNISR, LILRB5, PPTC7, NOL8, NOL6, OLIG2, OLIG3, CDC42, YLPM1, PRL, C6orf52, DLD, NUDT1, NUDT2, COL16A1, LARS1, MEF2B, MEF2A, LCORL, RPLP0, CFAP20, SLC16A3, SLC16A2,
ARHGAP33, ARHGAP39, TAOK3, TTN, SLC15A1, SLC15A4, SLBP, HIF1A, ABCF3, ABCF2, PJA1, PRKAB2, PRKAB1, PAX8, LRCH4, LRCH1, LRCH2, MBD3L1, PDE7B, ZNF106, RALGAPA1, LRRC37B, RCSD1, TMEM266, PEX19,
PEX10, PEX14, CALN1, CBARP, C19orf25, PLEKHJ1, CRMP1, RNF41, DCUN1D1, DCUN1D2, DCUN1D3, DCUN1D5, IL17RD, IL17RA, AVEN, TES, RPS19BP1, ALS2, LRRC57, LRRC58, CCDC146, CCDC149, CCDC148, MT-ATP8, FAM3A,
OSBPL8, OSBPL9, OSBPL2, OSBPL3, OSBPL7, ERMP1, CCBE1, LMO7, ATPAF2, ATPAF1, LARS2, ZNF75A, PSMC1, PSMC3, PSMC4, PSMC5, MARCHF1, CDKN2B, WT1, HCCS, RIPOR1, ACCS, EHHADH, FREM2, PID1,
GSKIP, TIAM2, GFOD2, GFOD1, KATNAL1, ATG10, ATG13, ATG14, FRMD8, VSTM2L, FRMD1, GLCE, GSTM2, GSTM3, RCHY1, CPT1A, TPST1, MCM5, DUSP14, DUSP16, DUSP10, MCM9, SQSTM1, EPC2, IFT25,
CFAP276, DRC2, CCDC61, CCDC62, CCDC68, SH2D5, APLF, SLC25A42, SLC25A43, SLC25A45, SLC25A48, OTULINL, ANKEF1, PDZD8, UST, CABLES2, PACS1, SBNO2, SBNO1, RNF166, RNF169, ZBTB40, ZBTB41, ZBTB43, ZBTB44,
ZBTB45, ZBTB48, TREX1, FDXR, MRPL55, MRPL51, MRPL52, MRPL53, DRC9, IQCE, IQCH, WDTC1, FDX1, DSTYK, NF1, ATXN7, ATXN1, STRIP2, LASP1, MICALL1, PEAR1, MREG, EBAG9, EEFSEC, SCARB2,
NIBAN1, MYBPC1, SPRY4, SLIRP, DYNC1H1, CCNB3, TPD52, ARMH1, GBF1, BICC1, DDT, LAMC2, LAMC1, RWDD4, PCBD1, RIMBP2, MTSS2, MDH1, PDRG1, EMC10, CASP4, CASP3, CASP9, DOLPP1, AKT1,
KRT23, KRT20, KRT24, PNMA1, SRP19, ASPM, NCF2, UNC13B, OSGIN2, OSGIN1, C17orf58, MAP7D3, MAP7D2, MAP7D1, CRACDL, IFNAR1, IRAK1, IRAK4, SMARCD1, CEP295, ACVR1C, SERPINE1, SOX17, PDLIM4, PDLIM5,
MCCC2, ZDHHC1, TNK2, ZDHHC5, ZDHHC9, TTC39A, HES6, CAPNS1, CDC123, DYNC2I1, GPR156, GPR158, RPTOR, PPFIA3, SLC25A3, KPNB1, RTN2, RTN3, IER5, SLU7, ZNF462, CYB561D2, HUWE1, PKP3, PKP2,
PKP1, BUD23, ANTKMT, TMT1B, EYS, MIR4273, ELMO3, MBLAC2, ATXN7L3, ATXN7L2, RAB13, RAB1A, RAB1B, BORCS7, CATSPERQ, TMEM245, LSM7, LSM1, DCBLD2, TPBG, MYRF, MIIP, PCDHB4, INSM2, RPAP1,
NAXE, TMTC3, TMTC1, OCEL1, GAL, GAK, SUV39H2, CPNE3, SCO2, NDST2, ZNF668, ZNF669, GFRA3, ADAMTS15, SLMAP, LNX2, IFT74, SNX9, SYDE1, MCEE, PDIA6, PDIA5, PDIA4, TSGA10, TSG101,
ATE1, C4orf46, NICOL1, FGL1, FGL2, CXXC5, MAGEA1, HOMER1, FIP1L1, HOMER2, THAP2, THAP3, THAP5, THAP6, THAP7, C3orf52, TRIM11, SCMH1, EPS8L1, EPS8L2, CROCC, LACC1, TXNDC9, TXNDC2, TENT5A,
PRMT9, PRMT7, TMEM176A, CD207, UMPS, DHDH, DHX57, BLOC1S4, NUP50, GCDH, PRICKLE1, PRICKLE2, PRICKLE3, PRICKLE4, CCNJL, SLC16A14, VEZT, HAVCR2, CREBL2, PLIN3, SMAP1, SMAP2, CYTIP, TMEM120B, THAP10,
NEK11, TYW2, FLYWCH2, ANKRD27, ANKRD24, TRIM33, TRIM35, ADM, KALRN, JUNB, JUND, MOCS2, TANGO6, ATP5MJ, ASPDH, PTX3, ADISSP, N4BP1, N4BP2, HEATR4, HEATR3, HEATR1, FUCA2, IKBKB, IKBKE,
DYRK1A, IMPA1, PLAGL2, METRNL, SLC46A3, SERPINA10, H1-10, SDR9C7, H1-0, FIGNL1, COBL, PNPT1, ALOX12, INPPL1, ALKBH4, COQ8B, ADCK5, ADCK2, ADCK1, LMAN1, PRPF39, ZNF207, ZNF205, IDH2, SIK1,
SIK3, SIK2, DUS3L, QARS, RAB9A, CUTC, ADGRE5, IFITM1, ATP11B, COQ10B, TRO, SLC26A6, POM121C, LRRC8D, LRRC8A, SACK1H, BMF, NPM3, NEK1, TMEM25, AP5S1, GIP, SCGN, BNIPL, PAICS,
VWA5B2, VTA1, PUS7L, BNIP2, NAB1, AKAP13, AKAP10, SKIDA1, WDR83, WDR89, JAG2, JAG1, AJUBA, USP28, DEPDC1B, USP21, USP20, ADAMTS6, CCSER2, ARHGEF3, CDH1, CDH3, RFESD, C1orf52, C1orf50,
PGBD1, ECSIT, JTB, SUPT6H, DOP1A, ZNF500, ZNF503, NUAK1, NUAK2, FGD4, FGD1, FGD3, KEAP1, TSLIG1, POLA2, POLA1, FBRSL1, MEGF9, MEGF6, ARK2N, ZBTB5, ZBTB4, CARD10, CARD17P, GLCCI1,
SLC6A1, SLC6A9, SLC6A8, FMNL2, FMNL3, MAPRE3, MAPRE2, NR1H4, OBI1, MED28, MED21, MED20, MED27, SEPTIN5, SEPTIN7, SEPTIN3, TRIAP1, PARP8, PARP2, MPST, ALDH7A1, YES1, STAM2, ZCCHC9, ZCCHC2,
RENBP, ARID3A, NECAB2, NECAB1, RAE1, NELL2, BTN3A3, ZNF740, ZNF749, YTHDC1, YTHDC2, GCLM, GRHL1, GCLC, WIPI2, PKDCC, NYAP2, ATP6V1D, ATP6V1F, ATP6V1A, DTL, ATP6V1H, RAP1GDS1, IL11RA, RBM11,
RBM19, SUCLA2, RELL1, ZNF18, ZNF16, RRN3, NFE2L2, H2BW2, P3H1, ARAP2, STK17B, ZC3H11A, CYB5R2, CYB5R1, TGFBR3, MLLT10, BCAR1, BCAR3, CD99, CYB5R5, C6orf62, SOX2, SOX4, LURAP1L, INHBB,
MIMS1, MIMS2, OSBPL1A, CRTC1, CRTC3, SDHAF3, SDHAF4, SMARCAD1, PRTFDC1, NUSAP1, PCOLCE2, AACS, NR1H3, BAZ1B, ABCC8, ABCC9, ABCC4, ZZEF1, PTMS, BTN3A1, DNM2, MRPL58, ZNF282, ZNF281, RCOR3,
TIMM23, ELF1, ELF2, ELF4, MICOS13, SLFN11, CFL2, SLFN13, PLEKHG2, RNF14, RNF17, RNF10, CAMK1, CAMK4, STK40, COL4A1, HLCS, COX4I1, CCDC117, MCM10, SIX4, SIX1, UQCRC2, UQCRC1, RETSAT,
GGCT, KDM3B, EIF2B4, EIF2B5, EIF2B1, MAB21L4, IFT140, TMEM144, TMEM141, RTKN2, FAM32A, ZMAT1, ZMAT2, ZMAT5, TARS1, PSMA6, MBNL1, MBNL3, MYCBP, HABP4, NDRG1, NDRG2, NDRG3, NDRG4, SRSF5,
SRSF4, SRSF1, SRSF3, SRSF9, CISD2, CLNS1A, ZNF580, ZNF582, ZNF589, ZER1, FHIP2A, SRC, ZNF329, SRM, EIF2AK1, EIF2AK2, TIMCC, TIMM17B, PIGB, PIGG, PIGL, PIGN, PIGO, NEMP1, PIGQ,
PIGR, PIGX, NTRK2, NTRK3, SAP18, ATG2A, NHP2, TPRKB, TMA7, TALDO1, CRY1, MLH1, WEE2, AKAP5, AKAP7, EIF2A, CETN3, PCLO, UCK1, PHRF1, FSIP1, DNAJC5, DNAJC6, DNAJC7, DNAJC3,
SORT1, RNF157, SPAG16, SPAG17, PMPCA, NEO1, P2RY2, GUK1, MTCL3, TCP11L1, TCP11L2, ANGPT4, TAOK2, SLC22A14, NSMCE1, SERGEF, ARHGDIB, TOP1MT, TANC1, CES1, CES2, SAC3D1, RAET1E, ERBB2, ERBB3,
SMPDL3B, SELENOS, SMPDL3A, TRANK1, PKNOX1, PKNOX2, MED13L, VPS45, VPS41, BCAP29, GMEB2, RRP36, SZRD1, BLMH, KLF17, GBE1, NDUFS2, NDUFS3, NDUFS4, NDUFS8, ZRANB1, ATP9A, CLTC, PCOLCE, NKX3-2,
CPNE5, DNMT3B, SNRPC, ZDHHC17, ZDHHC16, ZDHHC13, NCAN, ESPL1, DDX49, ZNF174, ZNF175, DDX43, PTER, DDX47, DDX46, PTEN, ELAVL1, LSM14B, SPSB3, HINT2, HINT3, PLEKHO2, E2F4, ZDBF2, SNORA25,
IZUMO4, CTBS, ARFGAP3, RMC1, IFI27L2, ZNF436, RALGDS, TM6SF1, ACTL8, TXLNA, FEZ1, FEZ2, IL12RB2, ATP6AP1, ATP6AP2, ACOT8, ACOT9, ACOT7, RBBP9, RBBP8, RBM34, RBBP5, RBBP4, NARS1, GSPT2,
GSPT1, MIER2, TENT4A, TENT4B, LRBA, TOLLIP, PPP2R5C, LCMT1, HYI, MPRIP, THUMPD1, THUMPD3, CHORDC1, PXDNL, AFDN, MLLT1, MLLT3, SYNJ1, IL15RA, LYRM7, OAS1, CCDC81, UBAP2, CDC6, CDC7,
DDX60L, TMEM98, TMEM97, KLHL38, PEX3, PEX5, PEX6, GNAI2, ACHE, POMK, RPS11, PLCXD2, TSSC4, EIPR1, RRAGA, RRAGC, RRAGB, PTPRF, PTPRC, PTPRA, DNAAF19, IFT27, IFT22, RNASEH1, DMP1,
RC3H2, IFIT1, ZFP28, WDR35, DYNC2I2, EIF4A3, EIF4A2, KCNC4, GIGYF1, GIGYF2, TLE1, ABITRAM, AUNIP, TFPT, TFPI, CARINH, RIMOC1, FAAP20, BRD10, LTBP1, CRAT, LRWD1, MBD1, MBD3, REXO2,
REXO4, SLC25A12, CCDC12, ZNF280D, STAR, COX6B2, CLDN2, IRF3, IRF1, IRF8, SNX20, SNX27, RUNDC1, DDX19A, TRIM68, UNG, TRIM65, TRIM66, TRIT1, NRF1, LCAT, ARAP1, ACMSD, RAB15, NXPE3,
DMTF1, TELO2, TNFRSF14, VIRMA, TNFRSF1A, HPRT1, CHRD, WASL, RHOBTB1, INO80E, INO80C, CXorf38, CCNG1, CCNG2, GCAT, PDE9A, DAO, DAP, LRP12, BICD2, BBS7, AGL, AGK, PIK3CA, PPP4C,
ZSWIM6, ZSWIM7, ZSWIM1, ZSWIM8, MAX, ERI3, HMCN1, BBLN, UTP23, CTH, VPS35L, ARF1, RAB11FIP3, RAB11FIP2, RAB11FIP1, RAB11FIP5, AASS, CD44, CD47, FAR2, PAK5, PAK2, PAK3, MFSD2A, NUBP2,
NUBP1, GAS1, GAS6, SH3PXD2B, LYSMD2, CHPF2, LYSMD1, SMARCA2, SMARCA4, FYN, PSAPL1, UNK, CUL9, CUL7, CUL1, CUL2, C11orf24, ICOSLG, ANXA11, MRPL4, MRPL2, MRPL3, MRPL1, MRPL9, RTKN,
CD79B, CBLN3, CERT1, GFUS, RPS6KC1, IDO1, CATSPER2, LRRC8C, SLF2, CIAPIN1, PA2G4, TMA16, NR1I3, ULBP2, ULBP3, UQCC1, UQCC3, UQCC2, HOXC8, HOXC5, RBMX2, POLR2G, POLR2C, POLR2B, POLR2I,
VBP1, ITFG2, TMEM230, PEX39, MSX1, SIN3B, SUMO1, TMCO6, MIB1, UACA, ZIC1, ING5, ING1, SGK1, ACP5, ACP1, TMEM17, ZNF638, PRSS12, MEX3B, UBLCP1, MTMR4, MTMR3, TACSTD2, FARP2,
FARP1, SNAP47, DEPDC1, DEPDC7, DEPDC5, SCYL3, STXBP1, STXBP3, STXBP5, STXBP4, ENY2, HAP1, ICE1, CDK1, CDK5, CDK6, CDK7, CDK9, HAPLN3, SUPT3H, PRKCI, PRKCD, PRKCZ, RER1, SGSM2,
MUL1, PPIL4, PPIL6, CCDC97, CCDC91, ZNF570, ZNF573, ZNF576, SETDB1, SETDB2, GPATCH8, RPL13, RPL18, PDZK1IP1, FAM162A, TOP3A, ILK, RABEP2, FLT3LG, FAM174A, RB1CC1, NSF, GPR180, CENPC, CENPB,
MCF2L2, GSE1, CGREF1, BRSK1, TLR4, PLEKHA4, PLEKHA6, TFE3, UBXN4, UBXN1, PLEKHA1, TFEC, BTBD8, BLTP1, ECI2, ECI1, RTF1, JAZF1, SYVN1, SSBP2, BCL10, ERRFI1, AMZ2, ZNF776, ZNF772,
ZNF773, L1CAM, SPRTN, GZMB, MYH11, PPP2R1A, LEF1, MTFMT, NAA38, ATAD2B, PGF, PDE1C, DYM, IVNS1ABP, SLC45A3, CBFB, CGNL1, EID2, SF3A2, TIFA, ZNF25, ZNF24, ZNF20, ZNF22, TMEM268,
SH3TC1, BBS10, RNPEP, RANBP9, CEMIP2, TSPO, ARNT, HDGFL3, PODXL, CAPRIN2, CCNT2, GAREM1, RUNX2, SLC9A1, ESR2, EARS2, TBX3, A2M, FAS, HNRNPA2B1, COG3, COG2, COG4, PCBP2, LZTS2,
NHSL1, COP1, TRMT6, TRMT5, TRMT1, SEMA3A, SEMA3C, DESI1, ZNF251, ZNF250, ZNF256, C1QTNF6, CREB3L4, PLPP6, RARS2, PRR11, PRR14, FAAP24, C19orf47, TIMM13, TIMM10, C6orf118, RNF25, RNF26, TAF8,
CNOT1, CNOT6, MYO6, EAPP, RASAL1, RASAL2, SLC12A6, SLC12A1, SLC12A8, LRRCC1, CCDC127, CCDC126, CCDC125, CCDC120, ITPRID1, STK24, TCF25, PRR4, KDM4A, CRACR2A, PSME1, TOPBP1, GRHPR, TAGLN2, ZMYND8,
NARS2, NUP58, NUP42, GMPS, MIS18BP1, NOP16, TIMM21, CDS1, CDS2, CDKN2C, THG1L, ZNF512B, FHIP1A, GSS, GSN, ATP2B1, ATP2B3, PPME1, CTNNBL1, HSF2BP, AASDHPPT, NFATC3, SORL1, POLD1, POLD2,
POLD3, DLC1, NUB1, ID2, ID3, ID1, GLI3, GLI1, ORC5, ORC2, ORC1, DMKN, C2CD2, OSGEP, BARX2, SH2B3, PLB1, SASH1, ALKBH5, CYB5B, ESRP2, CHLSN, ZMPSTE24, MRPL37, MRPL34,
MRPL38, THOC3, THOC2, THOC7, THOC6, THOC5, RNF103, RECQL5, RECQL4, GTSF1, GON7, NLK, NLN, PHLDB1, PHLDB3, MTMR11, MTMR10, BBX, ELOA, CEP57L1, POR, MON1B, RBM41, RBM42, RBM45,
PPM1F, PPM1E, PPM1D, PPM1B, PPM1L, CHEK1, GINS1, GINS4, ADPRM, ADI1, C9, C3, RMND5A, SH3D19, AP3B1, PPP1CB, ZYX, VSIG10, SANBR, HSDL2, SOCS5, SOCS4, SOCS7, SOCS6, ABHD15,
ABHD11, PTS, ARPC3, ARPC2, ERCC6L2, LAP3, RTL6, HIVEP1, HIVEP2, EOGT, STPG1, PGRMC2, PGRMC1, MINAR1, CMAS, SAMD12, SAMD10, TEX9, POLR1G, ARHGAP17, ARHGAP15, ARHGAP10, STARD7, ARHGAP18, PTRHD1,
BCDIN3D, TEDC1, HID1, TIMD4, DDX17, ZNF124, VWCE, ARFIP2, TRIP11, TRIP13, DNAL4, DNAL1, ARMC12, CSTF2T, MIGA1, MIGA2, GTF2E1, GTF2E2, PLEK2, DRC5, OXLD1, MSH2, MGLL, MSH6, COPA,
LRRC73, PNPLA7, PNPLA4, PNPLA8, C21orf91, PHTF2, PRKRIP1, CCDC102A, CCDC102B, LSG1, HNRNPLL, BRMS1, FOXK2, RFXANK, DPY19L3, PIM2, TMEM117, SLC35A5, SLC35A2, ASIC4, ABCB11, RBPMS, TOX4, TOX2, FYTTD1,
TNPO1, METTL1, METTL4, METTL5, HCFC2, HCFC1, ASZ1, MINDY1, MINDY2, PDPK1, ZNF688, ZNF687, IL16, NCAPD2, CCDC88C, ZNF358, SRGAP1, SRGAP2, DLK1, SMC3, SMC6, RCC1L, GRIPAP1, TTC7B, HNF1B,
HNF1A, ANKRD13D, PTK2B, MKLN1, TXNRD2, TXNRD3, DUSP18, CRYBG1, FAM107B, IQGAP1, IQGAP2, IQGAP3, ZG16B, POU2F3, POU2F1, RNF187, RNF181, RNF180, ZBTB20, ZBTB21, ZBTB25, CST3, SYT17, MBIP, STRN4,
MVB12A, COL13A1, AIMP2, CYCS, HSH2D, GPX1, INTS14, STAC2, TRMT11, ANAPC15, MYC, TRMT1L, AFG1L, SPC25, SPC24, METAP2, CCDC66, TBC1D8, TBC1D9, MRPS35, TBC1D2, MRPS31, HSPA12B, SNUPN, FRMD4A,
FRMD4B, LSM12, LSM10, LSM11, PRPF38A, ALDH9A1, GATA2, GATA3, CCND1, CCND2, TAF13, LAMA1, LAMA4, TAF1A, TRIOBP, DYNLRB1, ABR, TEP1, TEX261, TEX264, SAMD9L, VSIG4, SH3BP2, CYB5D2, MAPK7,
BCO2, PAF1, DTD1, AATF, LMTK1, GNB1L, MFSD8, ABHD14B, INTS6L, MAP6D1, MAGI1, NGEF, GPBP1L1, BST2, ARLN, SMTNL2, ZNF267, LY6K, TYW1, SPATA24, RUBCNL, CYC1, SCAMP4, TSPAN2, TSPAN6,
TSPAN8, TSPAN9, ZNF446, ZNF449, L3MBTL2, SERAC1, RASD2, AP1G1, BUD31, XKR4, FCMR, SCP2, HJURP, DOK1, DOK4, RAB3D, ARMC8, ARMC9, ARMC7, ODAD2, ARMC3, ACTL6A, RANGRF, HSPA4, CEP83,
TTK, SFT2D1, DAP3, TMEM192, FOXC1, SHROOM3, SHROOM2, MIOX, RPN1, RPN2, ASB3, ASB9, DMAC2, TMEM42, ZNF606, ZNF608, PIRT, GCK, GPCPD1, SEPHS2, PRELID3B, DLST, PAXX, SNAPIN, VASP,
PAPOLG, ZSCAN32, ZSCAN31, WDR62, ASRGL1, SKIC8, CFAP251, TONSL, KIF5B, IFNGR1, USP48, USP42, VAT1L, RPS7, VDAC3, VDAC2, VDAC1, MCM3AP, RPL28, RPL26, RPL21, RPL23, ATG5, ZUP1, MISO1,
C3orf38, ACYP1, ACYP2, ACSL4, ACSL5, TRIM38, AP1AR, NEDD4, NEURL4, DECR2, DECR1, COMMD9, COMMD2, ZMYM2, ZMYM4, ANO7, ANO1, ANO2, HIP1R, CHUK, ASH2L, RGMB, F11R, APOBEC3A, LPIN3,
LPIN1, SLC1A4, SLC1A1, SLC1A3, RSPH4A, MCUB, CCNL1, NOMO1, BAZ1A, ATRIP, GTF2IRD1, TBC1D30, TBC1D32, TRNAU1AP, TMEM126A, TMEM126B, TAF9B, SF3B5, SF3B4, RLIM, MCRIP1, EDRF1, ADD1, PKD2L2, CWC22,
C9orf40, CARNMT1, C9orf43, FMO3, CASZ1, JADE3, JADE2, JADE1, SHQ1, LSM3, KRT86, TSEN2, FAIM, STX10, STX17, STX16, MOSPD2, MOSPD1, PAN3, DPP8, DPP9, DPP7, HS1BP3, TMIGD1, STMN1,
DNAAF1, CEP164, BCAN, BCAM, CWF19L1, CWF19L2, DUSP8, DUSP6, RBL1, RBL2, HEY1, MTF1, TMLHE, SEMA4D, SP110, ACTA2, ZNF197, ZNF195, ZNF222, HOXC11, PLN, RTTN, OTUD4, HTRA2, UNC5CL,
PEA15, BNC2, BZW2, CRAMP1, RAD18, LINS1, TNNC1, LDB1, SPRY3, TRPC7, SEC62, HRNR, QTGAL, TPT1, FAM185A, MYH6, MYH7, MYH9, VGLL3, CADM4, VGLL4, MARF1, SATB2, CNNM3, CNNM4,
PIP5K1C, PIP5K1A, PHF12, GPR34, SUGT1, ZC3HAV1, RIPK4, SCEL, PTPDC1, NADK, PUS10, CTDSPL2, DIP2B, AHCYL1, AHCYL2, CAPN7, CAPN6, CAPN5, CAPN2, DLEU1, SEPTIN10, GRAMD2B, GRAMD2A, ZNF521, ZNF527,
ZNF526, ZNF524, ZNF529, C1GALT1, PIM1, GORAB, FKBP5, FKBP7, FKBP8, FKBP9, MAN2C1, LAT, TBCE, AK7, AK5, ETAA1, RCAN1, RCAN3, PARVA, BEND2, BEND3, GRAMD1A, YAP1, TUBGCP4, TUBGCP5,
KIF13A, TGDS, HPS4, HPS3, HPSE, ARID1B, YIPF1, YIPF3, YIPF2, YIPF4, YIPF6, SPTAN1, LRRC75A, YPEL5, MRTFA, SAPCD2, EIF4E, EIF4B, HAT1, RRS1, RPL10A, KY, USP4, USP5, KRABD5,
ZC3H7B, TGIF1, LINGO2, PRPSAP2, NIN, MYO5B, MYO5A, FAM13B, FAM13C, SPMAP2, DARS2, STAT4, STAT3, STAT2, BMPR1B, MT3, SUCLG2, ALDOC, TMOD3, ZNF79, ZNF71, ZNF77, ZNF74, LNPK, ELFN2,
FZR1, BET1L, BTBD9, BTBD6, NOM1, NFIB, ACAP3, SELENOT, ATRN, NFIC, SELENOM, SELENOK, SELP

Set: intracellular part
Any constituent part of the living contents of a cell; the matter contained within (but not including) the plasma membrane, usually taken to exclude large vacuoles and masses of secretory or ingested material. In eukaryotes it includes the nucleus and cytoplasm. (Gene Ontology, GO_0044424)
